# necrospermia

Organism: Mus musculus
Source: Mouse Genome Informatics, Mammalian Phenotype annotations of single-gene genotypes

condition in which spermatozoa in seminal fluid are dead or motionless

Genes whose perturbation gives this phenotype (14):
- Best1 (bestrophin 1): Best1<tm1Web>/Best1<tm1Web> PMID:25941382
- Brwd1 (bromodomain and WD repeat domain containing 1): Brwd1<repro5>/Brwd1<repro5> PMID:18353305
- Cd59b (CD59b antigen): Cd59b<tm1Jha>/Cd59b<tm1Jha> PMID:16272280
- Csf1 (colony stimulating factor 1 (macrophage)): Csf1<op>/Csf1<op> PMID:8828834
- Ephb6 (Eph receptor B6): Ephb6/Trpv6<tm1.1Mfre>/Ephb6/Trpv6<tm1.1Mfre> PMID:21540454
- Ide (insulin degrading enzyme): Ide<tm1a(EUCOMM)Wtsi>/Ide<tm1a(EUCOMM)Wtsi> PMID:30807788
- Kcng4 (potassium voltage-gated channel, subfamily G, member 4): Kcng4<tm1(KOMP)Vlcg>/Kcng4<tm1(KOMP)Vlcg> PMID:27677211
- Pfdn5 (prefoldin 5): Pfdn5<nmf5a>/Pfdn5<nmf5a> PMID:20956523
- Pfn3 (profilin 3): Pfn3<em1Hsc>/Pfn3<em1Hsc> PMID:34869336; Pfn3<em2Hsc>/Pfn3<em2Hsc> PMID:34869336; Pfn3<em3Hsc>/Pfn3<em3Hsc> PMID:34869336
- Pfn4 (profilin family, member 4): Pfn4<em1Hsc>/Pfn4<em1Hsc> PMID:35950913; Pfn4<em2Hsc>/Pfn4<em2Hsc> PMID:35950913
- Prm2 (protamine 2): Prm2<em1Hsc>/Prm2<em1Hsc> PMID:32727081; Prm2<em2Hsc>/Prm2<em2Hsc> PMID:32727081
- Qki (quaking, KH domain containing RNA binding): Qki<qk-v>/Qki<qk-v> PMID:14757819
- Trpv6 (transient receptor potential cation channel, subfamily V, member 6): Ephb6/Trpv6<tm1.1Mfre>/Ephb6/Trpv6<tm1.1Mfre> PMID:21540454
- Vps13b (vacuolar protein sorting 13B): Vps13b<tm1.2Ics>/Vps13b<tm1.2Ics> PMID:31218450

Identifier: MP:0009325
Synonyms: necrozoospermia
Parent terms: is a abnormal gametes; is a abnormal spermatogenesis; is a abnormal sperm number
